# Adult Alveolar Soft Part Sarcoma

Organism: Homo sapiens
Source: DisGeNET, all sources
Class: Neoplastic Process

Score 0.1 to 0.3 (1):
- TFE3 (transcription factor binding to IGHM enhancer 3)

Score below 0.1, mostly text-mined (29):
ASPSCR1, CD68, CTSK, MLH1, MSH2, ARR3, ASS1, BSG, CASR, CD38, CXADR, HTC2, MET, MYOD1, ABCB1, PRKAR1A, PSMA4, PSMC2, SET, SPG7, PAX8, TFEB, CD163, NR1I3, TRIM13,
PDPN, COG8, TMED6, CXADRP1

UMLS: C0279544
